adenosquamous lung carcinoma
Homo sapiens, Rat Genome Database disease ontology annotations

An adenosquamous carcinoma located in lung that derives from lung tissue composed of at least 10% by volume each of squamous cell carcinoma (SqCC) and adenocarcinoma (AdC) cells.

Identifier: DOID:4829
Parent terms: is a lung cancer; is a adenosquamous carcinoma
Evidence codes: HEP high-throughput expression pattern

Genes annotated directly (1):
- TTR (transthyretin): HEP PMID:26943652
